Disease: mature T-cell and NK-cell lymphoma
Species: Rattus norvegicus
Database: Alliance of Genome Resources disease annotations
Description: A T-cell non-Hodgkin lymphoma that has material basis in mature T lymphocytes and natural killer cells.
Identifier: DOID:0050743
Synonyms: mature T-cell and natural killer cell lymphoma; NK-T cell lymphoma
Parent terms: is a T-cell non-Hodgkin lymphoma
Child terms with annotated genes: peripheral T-cell lymphoma (16); nasal type extranodal NK/T-cell lymphoma (7)
Evidence codes: IEA electronic annotation

Associated genes (1):
- H19 (H19 imprinted maternally expressed transcript): implicated via orthology, IEA based on H19 (Hsa)

Further genes annotated to more specific terms (23):
- Fas (Fas cell surface death receptor)
- Cdkn2b (cyclin-dependent kinase inhibitor 2B)
- Ccl26 (C-C motif chemokine ligand 26)
- Gpx3 (glutathione peroxidase 3)
- RT1-Bb (RT1 class II, locus Bb)
- Prdm1 (PR/SET domain 1)
- Sod2 (superoxide dismutase 2)
- Cdkn2a (cyclin-dependent kinase inhibitor 2A)
- Il4 (interleukin 4)
- Stat3 (signal transducer and activator of transcription 3)
- Abcb1b (ATP-binding cassette, sub-family B member 1B)
- Irf4 (interferon regulatory factor 4)
- Cd274 (CD274 molecule)
- Ccl20 (C-C motif chemokine ligand 20)
- Hif1a (hypoxia inducible factor 1 subunit alpha)
- Stat4 (signal transducer and activator of transcription 4)
- Il18 (interleukin 18)
- Clu (clusterin)
- Abcb1a (ATP binding cassette subfamily B member 1A)
- Havcr2 (hepatitis A virus cellular receptor 2)
- RT1-B (RT1 class II, locus B)
- Rc3h1 (ring finger and CCCH-type domains 1)
- Ccr6 (C-C motif chemokine receptor 6)
